microRNA set: regulation of neuronal synaptic plasticity (GO:0048168)
Species: Mus musculus
Database: miEAA, GO Annotations indirect mature

microRNAs (92):
- mmu-let-7b-5p
- mmu-miR-105
- mmu-miR-1192
- mmu-miR-124-3p
- mmu-miR-129-1-3p
- mmu-miR-129-2-3p
- mmu-miR-136-5p
- mmu-miR-146a-5p
- mmu-miR-146b-5p
- mmu-miR-148a-3p
- mmu-miR-148b-3p
- mmu-miR-149-5p
- mmu-miR-150-5p
- mmu-miR-152-3p
- mmu-miR-155-5p
- mmu-miR-15a-5p
- mmu-miR-185-5p
- mmu-miR-1894-5p
- mmu-miR-1896
- mmu-miR-190a-5p
- mmu-miR-1931
- mmu-miR-1a-3p
- mmu-miR-200c-3p
- mmu-miR-204-5p
- mmu-miR-205-5p
- mmu-miR-206-3p
- mmu-miR-216a-5p
- mmu-miR-216b-5p
- mmu-miR-21a-3p
- mmu-miR-223-3p
- mmu-miR-24-3p
- mmu-miR-25-3p
- mmu-miR-26a-5p
- mmu-miR-291a-3p
- mmu-miR-294-3p
- mmu-miR-295-3p
- mmu-miR-297a-5p
- mmu-miR-301b-3p
- mmu-miR-302a-3p
- mmu-miR-302b-3p
- mmu-miR-302d-3p
- mmu-miR-3064-5p
- mmu-miR-3065-5p
- mmu-miR-3085-3p
- mmu-miR-3090-3p
- mmu-miR-32-5p
- mmu-miR-324-3p
- mmu-miR-325-3p
- mmu-miR-329-3p
- mmu-miR-339-5p
- mmu-miR-340-5p
- mmu-miR-344-3p
- mmu-miR-344d-3p
- mmu-miR-344e-3p
- mmu-miR-3473a
- mmu-miR-3473c
- mmu-miR-34b-5p
- mmu-miR-362-3p
- mmu-miR-363-3p
- mmu-miR-367-3p
- mmu-miR-369-3p
- mmu-miR-374b-5p
- mmu-miR-410-3p
- mmu-miR-425-5p
- mmu-miR-451a
- mmu-miR-466f-3p
- mmu-miR-466i-3p
- mmu-miR-466l-3p
- mmu-miR-466m-3p
- mmu-miR-466o-3p
- mmu-miR-466q
- mmu-miR-467f
- mmu-miR-495-3p
- mmu-miR-509-5p
- mmu-miR-5127
- mmu-miR-532-3p
- mmu-miR-541-5p
- mmu-miR-669c-3p
- mmu-miR-669f-3p
- mmu-miR-679-3p
- mmu-miR-709
- mmu-miR-743a-3p
- mmu-miR-743b-3p
- mmu-miR-758-3p
- mmu-miR-760-5p
- mmu-miR-7a-1-3p
- mmu-miR-7a-2-3p
- mmu-miR-7b-5p
- mmu-miR-882
- mmu-miR-9-5p
- mmu-miR-92a-3p
- mmu-miR-92b-3p
